microRNA set: Human papillomavirus infection
Species: Mus musculus
Database: miEAA, KEGG mature

microRNAs (394):
mmu-miR-669h-3p, mmu-miR-712-5p, mmu-miR-1a-3p, mmu-miR-1898, mmu-miR-706, mmu-miR-7a-5p, mmu-miR-9-5p, mmu-miR-129-5p, mmu-miR-542-3p, mmu-miR-455-3p, mmu-miR-883b-5p, mmu-miR-5128, mmu-miR-493-3p, mmu-miR-675-3p, mmu-miR-211-5p, mmu-miR-381-3p, mmu-miR-486b-5p, mmu-miR-1969, mmu-miR-1953, mmu-miR-499-5p, mmu-miR-302a-3p, mmu-miR-20b-5p, mmu-miR-5125, mmu-miR-669i, mmu-miR-29c-3p,
mmu-miR-291a-3p, mmu-miR-672-3p, mmu-let-7d-5p, mmu-miR-199a-3p, mmu-miR-717, mmu-miR-3065-5p, mmu-miR-202-3p, mmu-miR-590-3p, mmu-miR-374b-5p, mmu-miR-136-5p, mmu-miR-340-5p, mmu-miR-128-3p, mmu-miR-687, mmu-miR-466e-5p, mmu-miR-140-5p, mmu-miR-463-3p, mmu-miR-194-5p, mmu-miR-434-3p, mmu-miR-758-3p, mmu-miR-29a-3p, mmu-miR-3059-5p, mmu-miR-1954, mmu-miR-320-3p, mmu-miR-337-3p, mmu-miR-323-5p,
mmu-miR-20a-5p, mmu-miR-344e-3p, mmu-miR-1961, mmu-miR-466a-5p, mmu-miR-26a-5p, mmu-miR-5127, mmu-miR-129-1-3p, mmu-miR-1195, mmu-miR-188-3p, mmu-miR-509-5p, mmu-miR-1907, mmu-miR-409-3p, mmu-miR-296-3p, mmu-miR-138-5p, mmu-miR-19b-3p, mmu-miR-3087-3p, mmu-miR-142a-5p, mmu-miR-1933-3p, mmu-miR-10b-5p, mmu-miR-696, mmu-miR-30a-5p, mmu-miR-201-5p, mmu-miR-690, mmu-miR-291a-5p, mmu-miR-1b-5p,
mmu-miR-144-3p, mmu-miR-3079-5p, mmu-miR-5114, mmu-miR-15b-5p, mmu-miR-466i-3p, mmu-miR-16-5p, mmu-miR-466a-3p, mmu-miR-433-3p, mmu-miR-3971, mmu-miR-149-5p, mmu-miR-344f-3p, mmu-miR-330-5p, mmu-miR-124-3p, mmu-miR-206-3p, mmu-miR-3102-5p, mmu-miR-494-3p, mmu-miR-155-5p, mmu-miR-466f, mmu-miR-669m-5p, mmu-miR-503-5p, mmu-miR-15a-5p, mmu-miR-3106-5p, mmu-miR-139-5p, mmu-miR-448-3p, mmu-miR-34a-3p,
mmu-miR-466p-3p, mmu-miR-99b-5p, mmu-miR-466d-3p, mmu-miR-126a-3p, mmu-miR-3058-5p, mmu-miR-106a-5p, mmu-miR-466g, mmu-miR-692, mmu-miR-3077-3p, mmu-miR-130b-3p, mmu-let-7c-5p, mmu-miR-21a-5p, mmu-miR-302d-3p, mmu-miR-362-5p, mmu-miR-34a-5p, mmu-miR-5110, mmu-miR-125b-5p, mmu-miR-3475-3p, mmu-miR-322-5p, mmu-let-7g-5p, mmu-miR-466k, mmu-miR-129b-5p, mmu-miR-5133, mmu-miR-804, mmu-miR-880-3p,
mmu-miR-409-5p, mmu-miR-466c-3p, mmu-miR-350-3p, mmu-miR-669o-3p, mmu-miR-134-5p, mmu-miR-1960, mmu-miR-449c-5p, mmu-miR-546, mmu-miR-3473d, mmu-miR-467a-5p, mmu-miR-876-5p, mmu-miR-328-3p, mmu-miR-3102-3p, mmu-let-7b-5p, mmu-miR-1843b-5p, mmu-miR-1930-5p, mmu-let-7a-5p, mmu-miR-1187, mmu-miR-200c-3p, mmu-miR-1224-5p, mmu-miR-329-3p, mmu-miR-195a-5p, mmu-miR-1b-3p, mmu-miR-673-5p, mmu-miR-467f,
mmu-miR-5120, mmu-miR-466b-3p, mmu-miR-217-5p, mmu-miR-324-3p, mmu-miR-26b-5p, mmu-miR-466m-3p, mmu-miR-297c-5p, mmu-miR-125b-2-3p, mmu-miR-3078-5p, mmu-miR-188-5p, mmu-miR-410-3p, mmu-miR-30e-5p, mmu-miR-466j, mmu-miR-214-3p, mmu-miR-466i-5p, mmu-miR-3072-3p, mmu-miR-466m-5p, mmu-miR-150-5p, mmu-miR-145a-5p, mmu-miR-669c-3p, mmu-miR-210-3p, mmu-miR-3100-5p, mmu-miR-1941-3p, mmu-miR-3110-5p, mmu-miR-666-3p,
mmu-miR-143-3p, mmu-miR-669k-3p, mmu-miR-669a-3p, mmu-miR-3473a, mmu-miR-126a-5p, mmu-miR-291b-3p, mmu-miR-107-3p, mmu-miR-3074-1-3p, mmu-miR-883a-5p, mmu-miR-677-5p, mmu-miR-3104-5p, mmu-miR-1892, mmu-miR-5124a, mmu-miR-323-3p, mmu-miR-200a-3p, mmu-miR-219a-5p, mmu-miR-17-5p, mmu-miR-1199-5p, mmu-miR-5098, mmu-miR-539-3p, mmu-miR-130a-3p, mmu-miR-23a-5p, mmu-miR-133a-3p, mmu-miR-704, mmu-miR-5135,
mmu-miR-466f-5p, mmu-miR-491-5p, mmu-miR-667-3p, mmu-miR-3064-5p, mmu-miR-208a-5p, mmu-miR-709, mmu-miR-182-5p, mmu-miR-3086-3p, mmu-miR-148a-3p, mmu-miR-3085-3p, mmu-miR-505-5p, mmu-miR-451a, mmu-miR-204-5p, mmu-let-7f-5p, mmu-miR-125a-5p, mmu-miR-146b-5p, mmu-miR-93-5p, mmu-miR-3075-5p, mmu-miR-140-3p, mmu-miR-3100-3p, mmu-miR-146a-5p, mmu-miR-297b-5p, mmu-miR-30c-5p, mmu-miR-6951-3p, mmu-miR-1264-3p,
mmu-miR-669e-5p, mmu-miR-181a-5p, mmu-miR-203-5p, mmu-miR-342-5p, mmu-miR-342-3p, mmu-miR-154-5p, mmu-miR-703, mmu-miR-295-3p, mmu-miR-1949, mmu-miR-497a-5p, mmu-miR-297b-3p, mmu-miR-5116, mmu-miR-3473c, mmu-miR-3089-5p, mmu-miR-1927, mmu-miR-132-3p, mmu-miR-3113-5p, mmu-miR-673-3p, mmu-miR-540-3p, mmu-miR-544-5p, mmu-miR-1897-5p, mmu-miR-541-5p, mmu-miR-466o-3p, mmu-miR-697, mmu-miR-98-5p,
mmu-miR-1912-3p, mmu-miR-877-5p, mmu-miR-181b-5p, mmu-miR-1906, mmu-miR-216a-5p, mmu-miR-883b-3p, mmu-miR-27a-3p, mmu-miR-101a-3p, mmu-miR-568, mmu-miR-365-3p, mmu-miR-674-5p, mmu-miR-466n-3p, mmu-miR-103-3p, mmu-miR-377-3p, mmu-miR-669a-3-3p, mmu-miR-449b, mmu-miR-133a-5p, mmu-miR-5113, mmu-miR-92a-2-5p, mmu-miR-184-3p, mmu-miR-802-5p, mmu-miR-466n-5p, mmu-miR-1192, mmu-miR-344d-3p, mmu-miR-339-5p,
mmu-miR-301b-3p, mmu-miR-425-5p, mmu-miR-3082-5p, mmu-miR-143-5p, mmu-miR-3088-3p, mmu-miR-369-3p, mmu-miR-3057-5p, mmu-miR-105, mmu-miR-466f-3p, mmu-miR-183-5p, mmu-let-7i-5p, mmu-miR-335-3p, mmu-miR-351-5p, mmu-miR-680, mmu-miR-378a-3p, mmu-miR-222-3p, mmu-miR-203-3p, mmu-miR-741-3p, mmu-miR-466h-3p, mmu-miR-7116-3p, mmu-miR-3966, mmu-miR-122-5p, mmu-miR-208a-3p, mmu-miR-1958, mmu-miR-380-3p,
mmu-miR-665-3p, mmu-miR-31-5p, mmu-miR-294-3p, mmu-miR-17-3p, mmu-miR-495-3p, mmu-miR-335-5p, mmu-miR-486a-5p, mmu-miR-199b-3p, mmu-miR-873a-5p, mmu-miR-489-3p, mmu-miR-338-5p, mmu-miR-466l-5p, mmu-miR-148b-3p, mmu-miR-301a-3p, mmu-miR-34c-5p, mmu-miR-190a-5p, mmu-miR-10a-3p, mmu-miR-467g, mmu-miR-24-3p, mmu-miR-18a-5p, mmu-miR-205-5p, mmu-miR-5119, mmu-miR-761, mmu-miR-466q, mmu-miR-1896,
mmu-miR-344-3p, mmu-miR-3082-3p, mmu-miR-881-3p, mmu-miR-694, mmu-miR-302b-3p, mmu-miR-298-5p, mmu-miR-297a-5p, mmu-miR-181d-5p, mmu-miR-99a-5p, mmu-miR-1894-5p, mmu-miR-466e-3p, mmu-miR-29b-1-5p, mmu-miR-185-5p, mmu-miR-212-5p, mmu-miR-34b-5p, mmu-miR-511-3p, mmu-miR-742-3p, mmu-miR-450b-3p, mmu-miR-181c-5p, mmu-miR-146a-3p, mmu-miR-362-3p, mmu-miR-1897-3p, mmu-miR-7b-5p, mmu-miR-208b-3p, mmu-miR-669b-5p,
mmu-miR-669m-3p, mmu-miR-291b-5p, mmu-miR-19a-3p, mmu-miR-3108-5p, mmu-miR-875-5p, mmu-miR-331-3p, mmu-miR-669j, mmu-miR-23b-3p, mmu-let-7e-5p, mmu-miR-221-3p, mmu-miR-1194, mmu-miR-669f-3p, mmu-miR-695, mmu-miR-466l-3p, mmu-miR-3097-3p, mmu-miR-152-3p, mmu-miR-129-2-3p, mmu-miR-466h-5p, mmu-miR-29b-3p, mmu-miR-449a-5p, mmu-miR-3471, mmu-miR-1968-5p, mmu-miR-181c-3p, mmu-miR-100-5p, mmu-miR-3068-5p,
mmu-miR-5101, mmu-miR-223-3p, mmu-miR-376c-3p, mmu-miR-878-5p, mmu-miR-1190, mmu-miR-654-3p, mmu-miR-883a-3p, mmu-miR-466d-5p, mmu-miR-27a-5p, mmu-miR-669g, mmu-miR-370-3p, mmu-miR-23a-3p, mmu-miR-511-5p, mmu-miR-10a-5p, mmu-miR-1198-5p, mmu-miR-3095-5p, mmu-miR-1902, mmu-miR-466p-5p, mmu-miR-1934-5p
